Structure: arm muscle
Species: Mus musculus
Database: Alliance of Genome Resources curated wild-type expression
Identifier: EMAPA:36053
Parent terms: is a forelimb muscle; part of arm
Child terms with annotated genes: upper arm muscle (115); forearm muscle (5)
Aspect: anatomical structure

Genes expressed here (2):
- Hoxa7 (homeobox A7): (TS24, RNA in situ) PMID:22972626
- Pitx2 (paired-like homeodomain transcription factor 2): (TS24, RNA in situ) PMID:22972626

Further genes annotated to more specific terms (116):
2310045N14Rik, Acta2, Adamtsl2, Adarb2, Ahsg, Ankk1, Arhgap39, Arpp21, Art1, B3galt2, Bex2, Bin1, Ca3, Cacnb1, Capn6, Card6, Ccz1, Cd82, Cdh1, Chrnb1, Cited1, Ckm, Csrp3, Dcx, Dmd,
Dync1i1, Erbb3, Exo1, Fam110d, Fgfr4, Fgfrl1, Flnc, Fst, Gfy, Gjd4, Hbs1l, Hdac5, Hipk3, Hs6st1, Hspb2, Hspb3, Igdcc4, Itga7, Itgb1bp2, Kif1b, Klhl13, Klhl31, Klhl40, Lmod3, Lpar4,
Lpl, Macf1, Mcu, Mef2c, Mirg, Mki67, Mstn, Mtcl1, Musk, Mustn1, Mybpc1, Myf5, Myh1, Myh2, Myh3, Myh4, Myh7b, Myl1, Myl3, Myl4, Mymx, Myo18a, Myom2, Ncam1, Nedd4l,
Nnt, Npnt, Nrk, Obscn, Odr4, Pacs2, Parm1, Pdgfa, Pelo, Phex, Phlda1, Pnma8b, Popdc2, Ppfia4, Ppm1l, Ppp1r9a, Prr32, Prune2, Pygm, Ralgps2, Rbm20, Rps27l, Rtl3, Ryr1, Scn3b,
Smpx, Synpo2l, Tbc1d8, Tceal3, Thbs4, Tmem14c, Tmtc2, Tnnc2, Tppp3, Traf3ip3, Tspan9, Ttn, Ufsp1, Uqcrh, Wdpcp, Zdbf2
